Organism: Homo sapiens
Source: Enrichr library Rare Diseases GeneRIF Gene Lists
Set type: genes associated with a disease
Resource: https://www.ncbi.nlm.nih.gov/gene/about-generif

Genes (24):
AKT1, ANKRD54, ARID3A, BTK, CD19, CD40, CD40LG, CREB1, IBTK, ICOS, IGHM, IL6, ITK, MAPK8, SH2D1A, TEC, TLR2, TLR4, TLR8, TLR9, TNF, TNFRSF13B, TNFRSF13C, YWHAZ

Gene list: X-linked agammaglobulinemia
